# Proximal amyotrophy

Organism: Homo sapiens
Source: DisGeNET, all sources
Class: Disease or Syndrome

Score 0.1 to 0.3 (29):
CAPN3, COL6A1, COL6A2, COL6A3, COL12A1, FKTN, FUS, GFPT1, MT-TE, PEX6, RYR1, SGCB, SGCD, SMN1, STIM1, TNNT1, DYSF, MYOT, TFG, POMT1, SYNE2, SYNE1, POMT2, FKRP, TMEM43,
SLC52A2, MGME1, DOK7, CRPPA

UMLS: C1850794
